Anaphase-promoting complex (APC)
Drosophila melanogaster, FlyBase gene groups

Identifier: FBgg0000074

Members (12):
- APC10 (Anaphase Promoting Complex subunit 10)
- APC4 (Anaphase Promoting Complex subunit 4)
- APC7 (Anaphase Promoting Complex subunit 7)
- Cdc16 (Cell division cycle 16)
- Cdc23 (Cell division cycle 23)
- Cdc27 (Cell division cycle 27)
- fzr (fizzy-related)
- fzy (fizzy)
- ida (imaginal discs arrested)
- lmgA (lemming A)
- mr (morula)
- shtd (shattered)
